Disease: microcephaly, growth deficiency, seizures, and brain malformations
Species: Mus musculus
Database: Alliance of Genome Resources disease annotations
Description: A syndrome that is characterized by intrauterine growth retardation, postnatal growth deficiency with severe microcephaly, and poor or absent psychomotor development, and that has material basis in homozygous mutation in the WDR4 gene on chromosome 21q22.
Identifier: DOID:0081051
Synonyms: MIGSB
Parent terms: is a microcephaly; is a epilepsy; is a syndrome; is a Growth Disorders; is a Nervous System Malformations
Evidence codes: IEA electronic annotation

Associated genes (1):
- Wdr4 (WD repeat domain 4): implicated via orthology, IEA based on WDR4 (Hsa)
